BMPR1B (bone morphogenetic protein receptor type 1B)
Homo sapiens, KEA3, HIPPIE library

Content: binding partners from HIPPIE

Interacting proteins (75):
- ACVR2B (activin A receptor type 2B)
- AMHR2 (anti-Mullerian hormone receptor type 2)
- APP (amyloid beta precursor protein)
- ARHGEF6 (Rac/Cdc42 guanine nucleotide exchange factor 6)
- BAMBI (BMP and activin membrane bound inhibitor)
- BMP15 (bone morphogenetic protein 15)
- BMP2 (bone morphogenetic protein 2)
- BMP4 (bone morphogenetic protein 4)
- BMP6 (bone morphogenetic protein 6)
- BMP7 (bone morphogenetic protein 7)
- BMPR1A (bone morphogenetic protein receptor type 1A)
- BMPR1B (bone morphogenetic protein receptor type 1B)
- BMPR2 (bone morphogenetic protein receptor type 2)
- CDK4 (cyclin dependent kinase 4)
- CHN1 (chimerin 1)
- ERBB2 (erb-b2 receptor tyrosine kinase 2)
- FANCL (FA complementation group L)
- GDF5 (growth differentiation factor 5)
- GDF6 (growth differentiation factor 6)
- GDF9 (growth differentiation factor 9)
- GHR (growth hormone receptor)
- HNRNPL (heterogeneous nuclear ribonucleoprotein L)
- IGSF1 (immunoglobulin superfamily member 1)
- KLHL1 (kelch like family member 1)
- LZTR1 (leucine zipper like post translational regulator 1)
- MAP3K7 (mitogen-activated protein kinase kinase kinase 7)
- NKIRAS1 (NFKB inhibitor interacting Ras like 1)
- OTUB1 (OTU deubiquitinase, ubiquitin aldehyde binding 1)
- OXSR1 (oxidative stress responsive kinase 1)
- PAK1 (p21 (RAC1) activated kinase 1)
- PEG10 (paternally expressed 10)
- PLEKHB1 (pleckstrin homology domain containing B1)
- POMK (protein O-mannose kinase)
- PPP2CA (protein phosphatase 2 catalytic subunit alpha)
- PPP3CC (protein phosphatase 3 catalytic subunit gamma)
- RAB25 (RAB25, member RAS oncogene family)
- RAB38 (RAB38, member RAS oncogene family)
- RAB6B (RAB6B, member RAS oncogene family)
- RAN (RAN, member RAS oncogene family)
- RAP2A (RAP2A, member of RAS oncogene family)
- RASD2 (RASD family member 2)
- RASL12 (RAS like family 12)
- RGMB (repulsive guidance molecule BMP co-receptor b)
- RHEBL1 (RHEB like 1)
- RHOD (ras homolog family member D)
- RHOJ (ras homolog family member J)
- RPS27A (ribosomal protein S27a)
- RRAS2 (RAS related 2)
- SASH3 (SAM and SH3 domain containing 3)
- SH3KBP1 (SH3 domain containing kinase binding protein 1)
- SMAD1 (SMAD family member 1)
- SMAD6 (SMAD family member 6)
- SMAD7 (SMAD family member 7)
- SNX6 (sorting nexin 6)
- SOCS6 (suppressor of cytokine signaling 6)
- SQSTM1 (sequestosome 1)
- SRGAP1 (SLIT-ROBO Rho GTPase activating protein 1)
- STAMBP (STAM binding protein)
- STK35 (serine/threonine kinase 35)
- TGFBR1 (transforming growth factor beta receptor 1)
- TGFBR2 (transforming growth factor beta receptor 2)
- TNNT1 (troponin T1, slow skeletal type)
- TPRA1 (transmembrane protein adipocyte associated 1)
- TRADD (TNFRSF1A associated via death domain)
- TRAF6 (TNF receptor associated factor 6)
- TSC22D1 (TSC22 domain family member 1)
- TTC17 (tetratricopeptide repeat domain 17)
- TTC27 (tetratricopeptide repeat domain 27)
- UBA52 (ubiquitin A-52 residue ribosomal protein fusion product 1)
- UBE2Z (ubiquitin conjugating enzyme E2 Z)
- UBXN1 (UBX domain protein 1)
- USP15 (ubiquitin specific peptidase 15)
- USP45 (ubiquitin specific peptidase 45)
- VEPH1 (ventricular zone expressed PH domain containing 1)
- XIAP (X-linked inhibitor of apoptosis)
